# tissue regeneration

Organism: Xenopus laevis
Source: Gene Ontology annotations
Aspect: biological process
Evidence codes: IEA electronic annotation

The regrowth of lost or destroyed tissues.

Genes annotated directly (3):
- mustn1.L (musculoskeletal, embryonic nuclear protein 1 L homeolog): acts upstream of or within, IEA
- ninj1.L (ninjurin 1 L homeolog): acts upstream of or within, IEA
- ninj1.S (ninjurin 1 S homeolog): acts upstream of or within, IEA

Identifier: GO:0042246
Parent terms: is a regeneration; is a developmental growth; is a animal gross anatomical part developmental process
